Disease: autosomal recessive limb-girdle muscular dystrophy type 2L
Species: Danio rerio
Database: Alliance of Genome Resources disease annotations
Description: An autosomal recessive limb-girdle muscular dystrophy that has material basis in homozygous or compound heterozygous mutation in the ANO5 gene on chromosome 11p14.
Identifier: DOID:0110284
Synonyms: anoctaminopathy; LGMD2L; limb-girdle muscular dystrophy type 2L
Parent terms: is a autosomal recessive limb-girdle muscular dystrophy
Evidence codes: IEA electronic annotation

Associated genes (3):
- ano5a (anoctamin 5a): implicated via orthology, IEA based on ANO5 (Hsa), Ano5 (Mmu)
- ano5b (anoctamin 5b): implicated via orthology, IEA based on ANO5 (Hsa), Ano5 (Mmu)
- fktn (fukutin): implicated via orthology, IEA based on FKTN (Hsa)
